Disease: autosomal dominant nonsyndromic deafness 85
Species: Homo sapiens
Database: Alliance of Genome Resources disease annotations
Description: An autosomal dominant nonsyndromic deafness that has material basis in heterozygous mutation in the USP48 gene on chromosome 1p36.
Identifier: DOID:0070605
Synonyms: Deafness, autosomal dominant 85; DFNA85; HEARING LOSS, AUTOSOMAL DOMINANT 85
Parent terms: is a autosomal dominant nonsyndromic deafness
Evidence codes: IAGP association of genotype and phenotype

Associated genes (1):
- USP48 (ubiquitin specific peptidase 48): implicated, IAGP
